Gene set: TG(20:1(11Z)/18:3(9Z,12Z,15Z)/22:1(13Z))
Species: Homo sapiens
Database: Harmonizome dataset HMDB Metabolites of Enzymes
Link: http://www.hmdb.ca/metabolites/HMDB50739
Set type: metabolite
Association: protein-metabolite associations by manual literature curation
Measurement: association by literature curation

Genes (34):
- MGLL (monoglyceride lipase)
- LIPC (lipase C, hepatic type)
- LIPG (lipase G, endothelial type)
- PNLIPRP1 (pancreatic lipase related protein 1)
- APOA1 (apolipoprotein A1)
- APOA5 (apolipoprotein A5)
- DGAT1 (diacylglycerol O-acyltransferase 1)
- CEL (carboxyl ester lipase)
- PLB1 (phospholipase B1)
- APOB (apolipoprotein B)
- DGAT2 (diacylglycerol O-acyltransferase 2)
- LIPA (lipase A, lysosomal acid type)
- MOGAT2 (monoacylglycerol O-acyltransferase 2)
- CD36 (CD36 molecule (CD36 blood group))
- PNLIP (pancreatic lipase)
- CPT2 (carnitine palmitoyltransferase 2)
- LIPE (lipase E, hormone sensitive type)
- LIPF (lipase F, gastric type)
- PNLIPRP2 (pancreatic lipase related protein 2 (gene/pseudogene))
- MOGAT1 (monoacylglycerol O-acyltransferase 1)
- CETP (cholesteryl ester transfer protein)
- PNPLA4 (patatin like domain 4, phospholipase and triacylglycerol lipase)
- APOC3 (apolipoprotein C3)
- PNPLA3 (patatin like domain 3, 1-acylglycerol-3-phosphate O-acyltransferase)
- LPL (lipoprotein lipase)
- CES1 (carboxylesterase 1)
- APOA4 (apolipoprotein A4)
- APOE (apolipoprotein E)
- CPT1A (carnitine palmitoyltransferase 1A)
- MOGAT3 (monoacylglycerol O-acyltransferase 3)
- SLC27A1 (solute carrier family 27 member 1)
- P4HB (prolyl 4-hydroxylase subunit beta)
- CPT1B (carnitine palmitoyltransferase 1B)
- MTTP (microsomal triglyceride transfer protein)
